Organism: Caenorhabditis elegans
Source: Alliance of Genome Resources disease annotations
Evidence codes: IEA electronic annotation

Associated genes (1):
- ept-1 (EthanolaminePhosphoTransferase 1 homolog): implicated via orthology, IEA based on SELENOI (Hsa)

Disease: hereditary spastic paraplegia 81
A hereditary spastic paraplegia characterized by onset in infancy, delayed motor development, progressive spasticity, and other neurologic impairments that has material basis in homozygous or compound heterozygous mutation in the SELENOI gene on chromosome 2p23.3.
Identifier: DOID:0112349
Synonyms: autosomal recessive complex spastic paraplegia due to Kennedy pathway dysfunction; autosomal recessive complex SPG due to Kennedy pathway dysfunction; SELENOI-RELATED CONDITION; spastic paraplegia 81 autosomal recessive; SPG81
Parent terms: is a autosomal recessive disease; is a hereditary spastic paraplegia
